Organism: Homo sapiens
Source: ChEA3 tissue library, other lower GI
Content: genes co-expressed with the factor in samples of this tissue

Co-expressed genes (300):
RGPD3, AC004980.10, FAM76A, SLC9C2, ARL6IP6, TIGD4, INMT-MINDY4, ERICH2, POLG2, ZNF222, PPP1R3D, PLAC8L1, ZNF486, RABL3, TMEM167B, SH2D1B, JRKL, RP5-1047A19.6, DNAAF2, SPRY3, RP11-99A14.1, AC011290.5, AKAP3, C10orf88, RP11-766F14.2,
MSS51, DIRAS3, SLX4IP, TM4SF19-DYNLT2B, BTG4, RP4-800G7.3, HSDL1, KIFBP, TRA2A, RP11-409C19.2, TAF13, USP9YP21, GORAB, TTC32, RWDD2A, HNRNPA3P9, CDC42, MDH1B, RP11-177C12.1, CLDN8, RP3-382I10.7, TLCD5, CTD-2331H12.5, AC008746.5, NOXRED1,
GTF2E1, SS18L1, LAMTOR3P2, SIX4, MBD4, NKAIN2, ZFP2, GTF2H2C_2, TMEM165, VN1R83P, JKAMP, EBAG9, SPATA9, MARS2, OCLM, RP3-468K18.6, GPR27, IFT25, RP11-110I1.5, MT-ND5, RP11-32B5.1, ID4, DGKE, RLIG1, HORMAD1,
PRRG1, ZNF534, CATSPERE, OSTCP1, C6orf62, MFAP3L, WDSUB1, SYT14, FRG1DP, TDRD9, AC069282.6, ERI1, FRRS1, ZMAT1, CCNYL2, MTND6P21, RBM25, TRIM60P18, AC069257.6, CD160, PTER, CLK1, RP11-82K18.2, RP11-242D8.2, PIGA,
HNRNPH3, IKZF5, RAB33B, RP11-517P14.7, ELK4, GOLT1B, RP11-463D19.2, PAICSP1, RP11-488L18.4, NAA50, ADSS2, RP11-724O16.1, CTC-493P15.2, SRSF11, TCEANC, RBM45, FCF1P2, RP11-397J20.1, PAIP1P1, DYNLT3, CALM2P2, CH507-9B2.9, GMFB, TTC9, TRPM8,
FGFR1OP2, ANKRD31, FAM217A, MSANTD2, STIMATE-MUSTN1, SREK1, PRPS1P2, RP1-7G5.5, MUC15, RP11-458F8.1, VNN3P, RP11-326C3.16, PLEKHG7, ADGRL4, RP11-258C19.4, PPWD1, PHF11, ARL8B, PCNP, CCDC39, LEPR, AKAP19, RRM2P3, ZNF225, XBP1P1,
DENR, PIK3R1, PURB, WBP2NL, RP11-562I5.1, RP11-255H23.5, MMAA, CTD-2623N2.3, RP11-562I5.2, NFXL1, B3GAT2, ERVFRD-3, SINHCAF, PERP, RP11-521C10.1, MGST1, FOXD4L5, DEFB124, GOLGA8J, SPMIP3, TXK, AC087350.1, LIMS1, SSR1, BMS1P16,
HERC2P7, SEC63, PHYHIPL, LRRC39, SEPTIN14, ZNF354A, NAA16, TSSK4, NAPB, EIF4E3, MT-ATP8, YWHAE, RP13-210D15.8, AGPAT5, OR1H1P, DYNC2LI1, SPPL2A, CBX3P2, MTBP, MTATP6P26, RP11-51L5.7, DYTN, PTPRR, GINM1, BET1,
CDSN, RP11-454L9.2, PRKAA2, SMIM17, CCDC117, MTND5P1, ENPP5, BCAP31P1, ANGPTL5, RP11-278C7.1, RP11-365F18.6, AL354822.1, IL1R1, POLR2KP1, RP11-632K20.7, RP11-536L3.4, RPL31P52, CD24, SLC33A1, LRRC4, FASTKD3, FSCN1P1, GABRP, AC015922.7, FNBP4,
UBXN4, IMPG1, TAS2R6P, PRPS2, TEX56P, EMC2, MTND5P28, CASS4, ZNF41, RFXAP, MATN3, SNRPGP14, RP11-797H7.1, YWHAZP4, ZNF878, ZNF326, UBE2D2, CHORDC1, ZNF846, AC090954.5, FNBP1P1, ZNF217, HNRNPA3, EIF3EP1, XXBAC-B562F10.11,
PCDHB4, ITM2B, ZNF816-ZNF321P, RPL12P28, AL109927.1, TIGAR, ELOCP19, EIF4EP1, GRAMD1C, HESX1, BNIP3P17, LRRIQ4, RANP4, SPX, CCAR1, FASLG, PATE2, SHC4, UFM1, CHCHD3P3, MTCYBP21, CCT6A2P, RP11-585F1.6, ZNF670, KLF8,
B3GNT2, GLMN, RSL24D1P11, CFAP44, ZBTB10, AC074117.13, TIMM17A, ERICH6B, BTBD6P1, MOB1B, GOLGA6L5P, RP11-1365D11.1, JPH1, ARL13A, C5orf24, PJVK, RP11-382D8.3, MAGOH2P, DDX6, SPCS2P4, MTCO1P1, RP11-390G14.1, ATL3, ATP5PBP5, C2orf66

Transcription factor: TBX19 (T-box transcription factor 19)
